Gene list: Generalized Cerebral Atrophy/Hypoplasia
Species: Homo sapiens
Database: Harmonizome dataset DisGeNET Gene-Disease Associations
Description: Generalized atrophy or hypoplasia of the cerebrum. (Human Phenotype Ontology, HP_0007058)
Link: https://www.disgenet.org/browser/0/1/0/C4024945
Set type: disease
Association: gene-disease associations curated from genetic association studies
Measurement: genetic association by data aggregation from genome-wide association and other genetic association studies

Genes (14):
- ADGRV1 (adhesion G protein-coupled receptor V1)
- CLN8 (CLN8 transmembrane ER and ERGIC protein)
- GABRD (gamma-aminobutyric acid type A receptor subunit delta)
- GABRG2 (gamma-aminobutyric acid type A receptor subunit gamma2)
- HCN1 (hyperpolarization activated cyclic nucleotide gated potassium channel 1)
- HSD17B4 (hydroxysteroid 17-beta dehydrogenase 4)
- PLA2G6 (phospholipase A2 group VI)
- SCN1A (sodium voltage-gated channel alpha subunit 1)
- SCN1B (sodium voltage-gated channel beta subunit 1)
- SCN2A (sodium voltage-gated channel alpha subunit 2)
- SCN9A (sodium voltage-gated channel alpha subunit 9)
- SRCAP (Snf2 related CREBBP activator protein)
- STX1B (syntaxin 1B)
- TBP (TATA-box binding protein)
